# HP_TYPE_I_DIABETES_MELLITUS

Organism: Homo sapiens
Source: MSigDB 2026.2.Hs, Human Phenotype Ontology

Type I diabetes mellitus. A chronic condition in which the pancreas produces little or no insulin. Type I diabetes mellitus is manifested by the sudden onset of severe hyperglycemia with rapid progression to diabetic ketoacidosis unless treated with insulin. [https://orcid.org/0000-0002-0736-9199]

Members (77):
- MT-TS2 (mitochondrially encoded tRNA serine 2 (AGU/C))
- HLA-DQB1 (major histocompatibility complex, class II, DQ beta 1)
- MT-CO1 (mitochondrially encoded cytochrome c oxidase I)
- MT-TW (mitochondrially encoded tRNA tryptophan)
- TTC7A (tetratricopeptide repeat domain 7A)
- CAT (catalase)
- ADA2 (adenosine deaminase 2)
- SLC37A4 (solute carrier family 37 member 4)
- MT-TL1 (mitochondrially encoded tRNA leucine 1 (UUA/G))
- KCNJ11 (potassium inwardly rectifying channel subfamily J member 11)
- GOSR2 (golgi SNAP receptor complex member 2)
- AIRE (autoimmune regulator)
- NAF1 (nuclear assembly factor 1 ribonucleoprotein)
- DCAF17 (DDB1 and CUL4 associated factor 17)
- MST1 (macrophage stimulating 1)
- MT-CO3 (mitochondrially encoded cytochrome c oxidase III)
- NPHP3 (nephrocystin 3)
- MT-TH (mitochondrially encoded tRNA histidine)
- NEK8 (NIMA related kinase 8)
- RNU6ATAC (RNA, U6atac small nuclear)
- MT-ND1 (mitochondrially encoded NADH dehydrogenase 1)
- PI4KA (phosphatidylinositol 4-kinase alpha)
- EDA2R (ectodysplasin A2 receptor)
- HNF1A (HNF1 homeobox A)
- CLCNKB (chloride voltage-gated channel Kb)
- MT-ND5 (mitochondrially encoded NADH dehydrogenase 5)
- CTLA4 (cytotoxic T-lymphocyte associated protein 4)
- DUT (deoxyuridine triphosphatase)
- STAT1 (signal transducer and activator of transcription 1)
- INS (insulin)
- MMP2 (matrix metallopeptidase 2)
- MIA3 (MIA SH3 domain ER export factor 3)
- SLC29A3 (solute carrier family 29 member 3)
- PDCD1 (programmed cell death 1)
- SEMA4D (semaphorin 4D)
- IL2RA (interleukin 2 receptor subunit alpha)
- MT-ND6 (mitochondrially encoded NADH dehydrogenase 6)
- DNAJC3 (DnaJ heat shock protein family (Hsp40) member C3)
- DMXL2 (Dmx like 2)
- MT-TF (mitochondrially encoded tRNA phenylalanine)
- GCK (glucokinase)
- EIF2AK3 (eukaryotic translation initiation factor 2 alpha kinase 3)
- DNASE2 (deoxyribonuclease 2, lysosomal)
- EDA (ectodysplasin A)
- STAT3 (signal transducer and activator of transcription 3)
- HLA-DQA1 (major histocompatibility complex, class II, DQ alpha 1)
- KCTD1 (potassium channel tetramerization domain containing 1)
- FLT1 (fms related receptor tyrosine kinase 1)
- MT-TQ (mitochondrially encoded tRNA glutamine)
- TLR8 (toll like receptor 8)
- LRBA (LPS responsive beige-like anchor protein)
- ABCC8 (ATP binding cassette subfamily C member 8)
- CAV1 (caveolin 1)
- FOXP3 (forkhead box P3)
- CORIN (corin, serine peptidase)
- GPR35 (G protein-coupled receptor 35)
- TKT (transketolase)
- GFM2 (GTP dependent ribosome recycling factor mitochondrial GFM2)
- MT-ND4 (mitochondrially encoded NADH dehydrogenase 4)
- ITCH (itchy E3 ubiquitin protein ligase)
- MT-TE (mitochondrially encoded tRNA glutamic acid)
- MT-TS1 (mitochondrially encoded tRNA serine 1 (UCN))
- PSTPIP1 (proline-serine-threonine phosphatase interacting protein 1)
- ZNF808 (zinc finger protein 808)
- CD274 (CD274 molecule)
- MMP14 (matrix metallopeptidase 14)
- FDXR (ferredoxin reductase)
- STOX1 (storkhead box 1)
- STUB1 (STIP1 homology and U-box containing protein 1)
- HR (HR lysine demethylase and nuclear receptor corepressor)
- MT-CO2 (mitochondrially encoded cytochrome c oxidase II)
- SLC12A3 (solute carrier family 12 member 3)
- CBLB (Cbl proto-oncogene B)
- SPI1 (Spi-1 proto-oncogene)
- TCF4 (transcription factor 4)
- IL18BP (interleukin 18 binding protein)
- NEUROG3 (neurogenin 3)

Exact source: HP:0100651
